GO term: activation of NF-kappaB-inducing kinase activity
Species: Homo sapiens
Database: Gene Ontology annotations
Description: The stimulation of the activity of NF-kappaB-inducing kinase through phosphorylation at specific residues.
Identifier: GO:0007250
Synonyms: activation of NIK activity
Parent terms: is a activation of protein kinase activity; part of non-canonical NF-kappaB signal transduction
Aspect: biological process
Evidence codes: IDA direct assay; IMP mutant phenotype; NAS non-traceable author statement

Genes annotated directly (14):
- CARD10 (caspase recruitment domain family member 10): involved in, IDA PMID:11259443
- CARD14 (caspase recruitment domain family member 14): involved in, NAS PMID:11278692
- COPS8 (COP9 signalosome subunit 8): involved in, IMP PMID:22992343
- LTA (lymphotoxin alpha): involved in, NAS PMID:23524463; NAS PMID:33824270; NAS PMID:34445397
- LTB (lymphotoxin beta): involved in, NAS PMID:23524463
- LTBR (lymphotoxin beta receptor): involved in, NAS PMID:23524463
- TLR3 (toll like receptor 3): involved in, NAS PMID:12054664
- TLR6 (toll like receptor 6): involved in, NAS PMID:10231569
- TNFRSF10A (TNF receptor superfamily member 10a): involved in, NAS PMID:11464292; NAS PMID:9430227
- TNFRSF10B (TNF receptor superfamily member 10b): involved in, NAS PMID:11464292; NAS PMID:9430227
- TNFRSF1A (TNF receptor superfamily member 1A): involved in, NAS PMID:33824270
- TNFRSF1B (TNF receptor superfamily member 1B): involved in, NAS PMID:34445397
- TNFSF15 (TNF superfamily member 15): acts upstream of or within, IDA PMID:11911831
- ZFP91 (ZFP91 zinc finger protein, atypical E3 ubiquitin ligase): involved in, IDA PMID:20682767

Complexes and other annotated entities (3):
- Lymphotoxin-alpha-beta-LTBR receptor complex: involved in, NAS PMID:23524463
- Lymphotoxin-alpha-TNFRSF1A receptor complex: involved in, NAS PMID:33824270
- Lymphotoxin-alpha-TNFRSF1B receptor complex: involved in, NAS PMID:34445397
